# FRAT1

Organism: Homo sapiens
Source: Harmonizome dataset Pathway Commons Protein-Protein Interactions
Set type: interacting protein
Association: protein-protein associations from low-throughput or high-throughput protein-protein interaction data
Measurement: association by data aggregation

frequently rearranged in advanced T-cell lymphomas 1. The protein encoded by this gene belongs to the GSK-3-binding protein family. The protein inhibits GSK-3-mediated phosphorylation of beta-catenin and positively regulates the Wnt signaling pathway. It may function in tumor progression and in lymphomagenesis. [provided by RefSeq, Oct 2008] (NCBI Entrez Gene Database, 10023)

Genes (43):
PPP1CA, CSNK1A1, PRUNE1, PPP2R5C, AXIN2, PRKCA, GSK3B, PRKACA, PPP2R5D, PPP2CA, CTNNB1, PPP2R5A, TDRD7, PPP2R1B, LAMC3, DYNLL1, PPP2R5B, APC, LTBP4, RABEP2, FRAT2, PPP2CB, LMAN2, GSKIP, PSMD1,
GRN, PPP2R1A, PSMA3, PPP1R2, GSK3A, EPB41L3, PPP2R5E, KRT18, GPRASP2, PRKAR1A, AKAP11, AXIN1, PLSCR1, AKAP9, DVL1, CLASP2, KCNK5, AMER1

Link: http://www.ncbi.nlm.nih.gov/gene/10023
